Organism: Homo sapiens
Source: Orphanet rare diseases and associated genes

Associated genes (1):
- CCN6 (cellular communication network factor 6): disease-causing germline mutation(s), PMID:10471507 PMID:22987568

Disease: Progressive pseudorheumatoid dysplasia
A rare spondyloepiphyseal dysplasia (SED) characterized by an association with progressive arthropathy.
Identifier: ORPHA:1159
Parent terms: is a Spondyloepiphyseal dysplasia and spondyloepimetaphyseal dysplasia; is a Genetic inflammatory or rheumatoid-like osteoarthropathy
